Organism: Rattus norvegicus
Source: Gene Ontology annotations
Aspect: molecular function
Evidence codes: IBA biological aspect of ancestor; IDA direct assay; IEA electronic annotation; ISO sequence orthology; ISS sequence or structural similarity

Genes annotated directly (1):
- Gyg1: enables, IDA PMID:10710493; IDA PMID:8224611; IEA; ISS; 2 more

GO term: glycogenin glucosyltransferase activity
Catalysis of the reaction: UDP-glucose + glycogenin = UDP + glucosylglycogenin. This first reaction is a self glucosylation. Further UDP-glucose goups are added to the [1,4-alpha-D-glucosyl](n) group of glycogenin until a length of about 5-13 residues.
Identifier: GO:0008466
Synonyms: 1,4alpha-glucan-protein synthase (UDP-forming) activity; alpha-1,4-glucan-protein synthase (UDP-forming) activity
Parent terms: is a UDP-glucosyltransferase activity
